Organism: Xenopus laevis
Source: Gene Ontology annotations
Aspect: molecular function
Evidence codes: IEA electronic annotation

Genes annotated directly (2):
- secisbp2l.S (SECIS binding protein 2-like S homeolog): enables, IEA
- secisbp2.L (SECIS binding protein 2 L homeolog): enables, IEA

GO term: selenocysteine insertion sequence binding
Binding to a selenocysteine insertion sequence (SECIS), a regulatory sequence within mRNA which directs incorporation of a selenocysteine at a stop codon (UGA) during translation.
Identifier: GO:0035368
Synonyms: SECIS binding
Parent terms: is a mRNA binding
